Gene class: Breast - Breast glandular cells (progenitors) (cell type enriched in tissue)
Species: Homo sapiens
Database: Human Protein Atlas

Genes (43):
- KCNN4 (potassium calcium-activated channel subfamily N member 4)
- OTX1 (orthodenticle homeobox 1)
- ATP6V1B1 (ATPase H+ transporting V1 subunit B1)
- FUT6 (fucosyltransferase 6)
- SLC13A2 (solute carrier family 13 member 2)
- CHRM1 (cholinergic receptor muscarinic 1)
- KLRG2 (killer cell lectin like receptor G2)
- FEZF2 (FEZ family zinc finger 2)
- CES3 (carboxylesterase 3)
- B3GALT5 (beta-1,3-galactosyltransferase 5)
- NRG3 (neuregulin 3)
- SLC12A2 (solute carrier family 12 member 2)
- SVOPL (SVOP like)
- LOXL4 (lysyl oxidase like 4)
- ATP13A5 (ATPase 13A5)
- PYGB (glycogen phosphorylase B)
- AQP2 (aquaporin 2)
- FA2H (fatty acid 2-hydroxylase)
- B4GALNT2 (beta-1,4-N-acetyl-galactosaminyltransferase 2 (SID blood group))
- SCGB3A1 (secretoglobin family 3A member 1)
- RASAL1 (RAS protein activator like 1)
- FAM3D (FAM3 metabolism regulating signaling molecule D)
- NOTUM (notum, palmitoleoyl-protein carboxylesterase)
- BCL2L14 (BCL2 like 14)
- CFAP73 (cilia and flagella associated protein 73)
- TMEM213 (transmembrane protein 213)
- LHFPL7 (LHFPL tetraspan subfamily member 7)
- FAM3B (FAM3 metabolism regulating signaling molecule B)
- HS3ST4 (heparan sulfate-glucosamine 3-sulfotransferase 4)
- IGSF5 (immunoglobulin superfamily member 5)
- CYP24A1 (cytochrome P450 family 24 subfamily A member 1)
- CA6 (carbonic anhydrase 6)
- AQP5 (aquaporin 5)
- PRR4 (proline rich 4)
- AQP6 (aquaporin 6)
- ATP6V0A4 (ATPase H+ transporting V0 subunit a4)
- SNORC (secondary ossification center associated regulator of chondrocyte maturation)
- CALML5 (calmodulin like 5)
- RASL10A (RAS like family 10 member A)
- KCNF1 (potassium voltage-gated channel modifier subfamily F member 1)
- B3GNT3 (UDP-GlcNAc:betaGal beta-1,3-N-acetylglucosaminyltransferase 3)
- GPR12 (G protein-coupled receptor 12)
- ACTR3B (actin related protein 3B)
